GO term: response to platelet-derived growth factor
Species: Bos taurus
Database: Gene Ontology annotations
Description: Any process that results in a change in state or activity of a cell or an organism (in terms of movement, secretion, enzyme production, gene expression, etc.) as a result of a platelet-derived growth factor stimulus.
Identifier: GO:0036119
Synonyms: response to PDGF stimulus; response to platelet-derived growth factor stimulus
Parent terms: is a response to growth factor
Child terms with annotated genes: cellular response to platelet-derived growth factor stimulus (8)
Aspect: biological process
Evidence codes: IEA electronic annotation

Genes annotated directly (1):
- FER (FER tyrosine kinase): involved in, IEA

Further genes annotated to more specific terms (8):
CORO1B HYAL1 IQGAP1 MARS1 MTSS2 PDGFRB PDGFRL SYAP1
